Organism: Mus musculus
Source: singleCellBase
Tissue: Pancreas

Markers, PMID 30366930 (7):
Csf3, Cxcl1, Il1a, Il6, Lif, Pdgfrb, Pdpn

Markers, PMID 30366930 (4):
Acta2 Pdgfrb Pdpn Ccn2

Markers, PMID 31335328 (1):
- Cdh11 (cadherin 11)

Markers, PMID 31699795 (2):
Ly6c1, Pi16

Markers, PMID 31699795 (2):
- Gpx3 (glutathione peroxidase 3)
- Serpine2 (serine (or cysteine) peptidase inhibitor, clade E, member 2)

Markers, PMID 31699795 (2):
- Cthrc1 (collagen triple helix repeat containing 1)
- Tagln (transgelin)

Markers, PMID 31699795 (2):
- Cxcl1 (C-X-C motif chemokine ligand 1)
- Has1 (hyaluronan synthase 1)

Markers, PMID 31699795 (2):
Dpp4, Tmem100

Markers, PMID 31699795 (2):
Col15a1, Smoc2

Markers, PMID 31911451 (1):
- Pdgfra (platelet derived growth factor receptor, alpha polypeptide)

Markers, PMID 31932696 (2):
- Acta2 (actin alpha 2, smooth muscle, aorta)
- Thy1 (thymus cell antigen 1, theta)

Markers, PMID 32882403 (2):
Colla1 Lgfbp7

Markers, PMID 32882403 (4):
Acta2, Colla1, Lgfbp7, Nc8m1

Markers, PMID 32908137 (1):
- Dclk1 (doublecortin-like kinase 1)

Cell type: Fibroblasts, Pancreas
Subtypes: Cancer associated fibroblasts (CAFS); Icancer-associated fibroblasts; Mycancer-associated fibroblasts
Papers: IL1-Induced JAK/STAT Signaling Is Antagonized by TGFbeta to Shape CAF Heterogeneity in Pancreatic Ductal Adenocarcinoma | Cellular heterogeneity during Mouse pancreatic ductal adenocarcinoma progression at single-cell resolution | Single-Cell RNA Sequencing Reveals Stromal Evolution into LRRC15+ Myofibroblasts as a Determinant of Patient Response to Cancer Immunotherapy | Regulatory T cell depletion alters the tumor microenvironment and accelerates pancreatic carcinogenesis | Transcription phenotypes of pancreatic cancer are driven by genomic events during tumor evolution
